# detoxification of cadmium ion

Organism: Drosophila melanogaster
Source: Gene Ontology annotations
Aspect: biological process
Evidence codes: IDA direct assay

Any process that reduces or removes the toxicity of cadmium ion. These may include transport of cadmium away from sensitive areas and to compartments or complexes whose purpose is sequestration of cadmium ion.

Genes annotated directly (1):
- MtnE (Metallothionein E): involved in, IDA PMID:21870250

Further genes annotated to more specific terms (1):
Hmt-1

Identifier: GO:0071585
Parent terms: is a detoxification of inorganic compound; part of stress response to cadmium ion
Child terms with annotated genes: cellular detoxification of cadmium ion (1)
